Organism: Mus musculus
Source: miEAA, GO Annotations indirect mature

microRNAs (3):
- mmu-miR-106b-5p
- mmu-miR-17-5p
- mmu-miR-20a-5p

microRNA set: negative regulation of branch elongation involved in ureteric bud branching by BMP signaling pathway (GO:0072097)
